Organism: Candida tropicalis MYA-3404
Source: Gene Ontology annotations
Aspect: biological process
Evidence codes: IEA electronic annotation

Genes annotated directly (1):
- CCC2 (Cu(2+)-transporting P-type ATPase): acts upstream of or within, IEA

Further genes annotated to more specific terms (43):
- ALG9 (dolichyl-P-Man:Man(6)GlcNAc(2)-PP-dolichol alpha-1,2-mannosyltransferase)
- ARV1 (sterol homeostasis protein)
- CHO1 (CDP-diacylglycerol-serine O-phosphatidyltransferase)
- CTRG_00131 (glycosylphosphatidylinositol-alpha 1,4 mannosyltransferase I)
- CTRG_00151 (mannose-ethanolamine phosphotransferase)
- CTRG_00683 (uncharacterized protein)
- CTRG_01915 (uncharacterized protein)
- CTRG_02215 (phosphatidylinositol phosphate kinase family protein)
- CTRG_02511 (bifunctional choline kinase/ethanolamine kinase)
- CTRG_02830 (uncharacterized protein)
- CTRG_02963 (halotolerance protein HAL2)
- CTRG_03300 (glycerophosphocholine acyltransferase)
- CTRG_04730 (GPI-anchor transamidase)
- CTRG_04738 (uncharacterized protein)
- CTRG_04862 (uncharacterized protein)
- CTRG_05003 (bifunctional diacylglycerol cholinephosphotransferase/ethanolaminephosphotransferase)
- CTRG_05289 (phosphoinositide 5-phosphatase)
- CTRG_05556 (GPI-anchor transamidase subunit)
- CTRG_05775 (phosphatidylinositol-3-/phosphoinositide 5-phosphatase)
- CTRG_06112 (putative glycosylphosphatidylinositol-alpha 1,2 mannosyltransferase)
- CTRG_06238 (phosphatidylinositol 4-kinase PIK1a)
- ECM39 (dolichyl-P-Man:Man(7)GlcNAc(2)-PP-dolichol alpha-1,6-mannosyltransferase)
- FAB1 (1-phosphatidylinositol-3-phosphate 5-kinase)
- GDE1 (glycerophosphocholine phosphodiesterase)
- GPI1 (phosphatidylinositol N-acetylglucosaminyltransferase)
- GPI19 (phosphatidylinositol N-acetylglucosaminyltransferase)
- GPI2 (phosphatidylinositol N-acetylglucosaminyltransferase)
- GPI7 (mannose-ethanolamine phosphotransferase)
- GWT1 (glucosaminyl-phosphotidylinositol O-acyltransferase)
- INP51 (phosphoinositide 5-phosphatase)
- IPT1 (inositolphosphotransferase)
- LPT1 (lysophospholipid acyltransferase)
- MCD4 (mannose-ethanolamine phosphotransferase)
- MSS4 (1-phosphatidylinositol-4-phosphate 5-kinase)
- PEL1 (CDP-diacylglycerol--glycerol-3-phosphate 3-phosphatidyltransferase)
- PIKA (1-phosphatidylinositol 4-kinase)
- PSD1 (phosphatidylserine decarboxylase 1)
- PSD2 (phosphatidylserine decarboxylase 2)
- SEC14 (phosphatidylinositol/phosphatidylcholine transfer protein)
- SMP3 (glycosylphosphatidylinositol-alpha 1,2 mannosyltransferase)
- SPT14 (phosphatidylinositol N-acetylglucosaminyltransferase)
- STT4 (1-phosphatidylinositol 4-kinase)
- VPS34 (phosphatidylinositol 3-kinase)

GO term: glycerophospholipid metabolic process
The chemical reactions and pathways involving glycerophospholipids, any derivative of glycerophosphate that contains at least one O-acyl, O-alkyl, or O-alkenyl group attached to the glycerol residue.
Identifier: GO:0006650
Synonyms: glycerophospholipid metabolism; phosphoglyceride metabolic process; phosphoglyceride metabolism
Parent terms: is a phospholipid metabolic process; is a glycerolipid metabolic process
Child terms with annotated genes: GPI anchor metabolic process (20); phosphatidylserine metabolic process (3); phosphatidylethanolamine metabolic process (4); phosphatidylcholine metabolic process (4); phosphatidylglycerol metabolic process (1); glycerophospholipid biosynthetic process (36); glycerophospholipid catabolic process (1); phosphatidylinositol metabolic process (8)
